Organism: Homo sapiens
Source: DSigDB
Evidence: kinase inhibitor profiling, GSK panel

Targets (1):
- ROCK2 (Rho associated coiled-coil containing protein kinase 2): 14.16% of control activity at 1uM

Compound: GSK466317A
